Fetal and neonatal alloimmune thrombocytopenia ORPHA:853
Homo sapiens, Enrichr library Orphanet Augmented 2021

Set type: genes associated with a disease
Resource: http://www.orphadata.org/

Genes (105):
ABCC3, ABLIM3, ACCSL, ACRBP, ACTN1, ALAS2, ALOX12, AQP10, ASAP1, ATOSB, BEND2, BICD2, BMP6, CABP5, CATSPER1, CAVIN2, CD109, CD68, CDA, CFAP161, CLEC1B, CMTM5, CTSA, CXCL5, CXCR2P1,
DAB2, DDX11L10, DDX11L16, DDX11L9, DOCK5, DYTN, ELK3, FLNA, GAS2L1, GATA1, GATA2, GFI1B, GMPR, GNG11, GP1BA, GP1BB, GP5, GP6, GP9, GSTA6P, HBM, HBQ1, ITGA2, ITGA2B, ITGA5,
ITGB3, LIMS1, LY6G6E, LY6G6F, MAP3K7CL, MAX, MFSD2B, MPIG6B, MPL, MYH9, NAT8B, NFE2, NRGN, OR2W3, PDLIM7, PEAR1, PF4, PF4V1, PPBP, PPBPP2, PTCRA, PTGS1, PTP4A2P2, PTPN12, PYGL,
RAB31, RAB32, RUFY1, SCGB1C1, SCGB1C2, SELP, SH2B3, SLFN14, SMOX, SPHK1, SPOCD1, SSH1, TAL1, TBXA2R, TGFB1, TGFB1I1, THBS1, TIMP1, TLN1, TMEM158, TMEM91, TNFRSF10C, TREML1, TREML3P, TRIM58,
TRPC2, TUBB1, VCL, ZNF185, ZYX
